17183660-TableS1a
Homo sapiens, Harmonizome dataset GeneSigDB Published Gene Signatures

Study: PMID:17183660
Link: http://genesigdb.org/genesigdb/signaturedetail.jsp?signatureId=17183660-TableS1a
Set type: PubMedID
Association: gene-PubMedID associations by PubMedID of publication reporting gene signature
Measurement: association by data aggregation

Genes (170):
ABCG1, ACP5, ADAMTS4, ADM, ANXA1, APOBEC1, APOC2, ARHGDIA, ARL6IP1, ARPC3, ARRB2, ATP6V1A, BCLAF1, BGN, BIRC5, BMP2K, C1QB, CAPZA1, CASP4, CBFB, CCL4, CCNE1, CD14, CD1D, CDCA3,
CDH5, CDK1, CEBPD, CEBPG, CERS5, CFH, CFL1, CHAF1A, CLTC, CMIP, CNDP2, CNOT6, COL1A2, COL3A1, COL4A1, CRTAP, CTSB, CTSC, CTSD, CX3CL1, CYBC1, DAB2, DBF4, DDX31, DEK,
DHX15, DLL4, ENPP1, ESAM, ETS2, FABP4, FCGR2A, FMNL3, FTL, FURIN, FXYD5, FYN, GAS2L3, GLTP, GMFB, GNG3, GYG1, HEXA, HMOX1, HSF2BP, HSP90B1, IER5, IFI30, IGFBP3, IL13RA1,
KCNK6, KPNA2, LAPTM4B, LAPTM5, LASP1, LBP, LDHA, LEPR, LGMN, LIMD2, LPCAT1, LPL, LYZ, MAP4K4, MARCKS, MARVELD3, MCL1, MFAP2, MFNG, MFRP, MKI67, MMP2, MMP3, MSL3, MTCH1,
MYH9, NAA35, NAALAD2, NCSTN, NDE1, NELFCD, NES, NPL, NRP1, NSD2, NUSAP1, ONECUT1, OVOS2P, PAFAH1B2, PANK3, PANX1, PDGFRB, PIK3CD, PLAUR, PLIN2, PLXNA2, PNRC2, PPIC, PRDX4, PRKX,
PROS1, PRPS1, PTBP3, PTTG1, PWP2, RANBP1, RGS3, RNF144A, SELENOP, SEPTIN8, SERPINF1, SFPQ, SFRP1, SKA1, SLC40A1, SMC4, SMG6, SNRPE, SOCS3, SOX4, SPAST, SPOPL, SRSF2, STAB1, TACC3,
TF, TFRC, TIRAP, TMPO, TMSB10, TMSB4X, TMX1, TNFSF13B, TOP2A, TPM4, TRAM2, TRIB1, TSPAN6, UPP1, USP16, VILL, VPS33B, YTHDF2, YWHAE, ZSWIM6
